# myoblast migration involved in skeletal muscle regeneration (GO:0014839)

Organism: Mus musculus
Source: miEAA, GO Annotations indirect mature

microRNAs (1):
- mmu-miR-342-3p
